Disease: long QT syndrome 14
Species: Mus musculus
Database: Alliance of Genome Resources disease annotations
Description: A long QT syndrome that has material basis in dominant inheritance of mutation in the CALM1 gene on chromosome 14q32.11.
Identifier: DOID:0110655
Synonyms: LQT14
Parent terms: is a autosomal dominant disease; is a long QT syndrome
Evidence codes: IEA electronic annotation

Associated genes (1):
- Calm1 (calmodulin 1): implicated via orthology, IEA based on CALM1 (Hsa)
